Disease: dilated cardiomyopathy 1P
Species: Mus musculus
Database: Alliance of Genome Resources disease annotations
Description: A dilated cardiomyopathy that has material basis in mutation in the PLN gene on chromosome 6q22.
Identifier: DOID:0110439
Synonyms: CMD1P
Parent terms: is a monogenic disease; is a dilated cardiomyopathy
Evidence codes: IEA electronic annotation

Associated genes (1):
- Pln (phospholamban): implicated via orthology, IEA based on PLN (Hsa)
